# GPRC5A

Organism: Homo sapiens
Source: miEAA, NPInter mature

microRNAs (11):
hsa-miR-423-5p, hsa-miR-326, hsa-miR-193b-3p, hsa-miR-3139, hsa-miR-346, hsa-miR-493-5p, hsa-miR-330-3p, hsa-miR-431-5p, hsa-miR-877-3p, hsa-miR-28-3p, hsa-miR-708-3p
